Organism: Canis lupus familiaris
Source: Gene Ontology annotations
Aspect: biological process
Evidence codes: IEA electronic annotation

Genes annotated directly (2):
- LRPAP1 (LDL receptor related protein associated protein 1): involved in, IEA
- TNF (tumor necrosis factor): involved in, IEA

GO term: negative regulation of amyloid-beta clearance
Any process that stops, prevents or reduces the frequency, rate or extent of amyloid-beta clearance.
Identifier: GO:1900222
Synonyms: down regulation of beta-amyloid clearance; down-regulation of beta-amyloid clearance; downregulation of beta-amyloid clearance; negative regulation of beta-amyloid clearance
Parent terms: is a negative regulation of multicellular organismal process; is a regulation of amyloid-beta clearance
Regulates: negatively regulates amyloid-beta clearance
